# PMC11023972__F1

Organism: Homo sapiens
Source: Harmonizome dataset PFOCR Pathway Figure Associations 2024
Set type: pathway
Association: protein-pathway associations extracted from figures in published literature
Measurement: association by literature curation

DNA-damage response pathways (Pathway Figure Optical Character Recognition, )

Genes (19):
ATM, ATR, ATRIP, BLM, DDB1, DDB2, EXO1, H2AX, MGMT, MUS81, POLE, POLQ, RAD17, RAD51, RECQL, WRN, XPA, XPC, XRCC1

Study: PMC11023972
Link: https://pfocr.wikipathways.org/figures/PMC11023972__F1.html
